Compound: PD232879
Species: Homo sapiens
Database: Probes & Drugs

Targets (8):
- HIF1A (hypoxia inducible factor 1 subunit alpha): biochemical pActivity 5.1
- ALDH1A1 (aldehyde dehydrogenase 1 family member A1): biochemical pActivity 5.6
- KDM4E (lysine demethylase 4E): biochemical pActivity 4.45
- HPGD (15-hydroxyprostaglandin dehydrogenase): biochemical pActivity 6.25
- GLA (galactosidase alpha): biochemical pActivity 4.4
- M1AAP: biochemical pActivity 4.37
- GAA (alpha glucosidase): biochemical pActivity 4.38
- IMPA1 (inositol monophosphatase 1): biochemical pActivity 4.82
